allantois development
Rattus norvegicus, Gene Ontology annotations

The process whose specific outcome is the progression of an allantois over time, from its formation to the mature structure.

Identifier: GO:1905069
Parent terms: is a extraembryonic membrane development
Aspect: biological process
Evidence codes: IEA electronic annotation; ISO sequence orthology

Genes annotated directly (4):
- Bmp5 (bone morphogenetic protein 5): involved in, IEA; ISO
- Tmed2 (transmembrane p24 trafficking protein 2): acts upstream of or within, ISO
- Bmp7 (bone morphogenetic protein 7): involved in, IEA; ISO
- Taf10 (TATA-box binding protein associated factor 10): involved in, ISO
